# monosaccharide binding (GO:0048029)

Organism: Homo sapiens
Source: miEAA, GO Annotations indirect mature

microRNAs (128):
hsa-miR-6751-3p hsa-miR-330-5p hsa-miR-6782-3p hsa-miR-4786-5p hsa-miR-1180-3p hsa-miR-4638-5p hsa-miR-4690-3p hsa-miR-520b-3p hsa-miR-3681-3p hsa-miR-6736-3p hsa-miR-1304-3p hsa-miR-34a-5p hsa-miR-372-3p hsa-miR-4536-3p hsa-miR-302c-3p hsa-miR-520a-3p hsa-miR-423-3p hsa-miR-4799-5p hsa-miR-6818-3p hsa-miR-4802-5p hsa-miR-92b-5p hsa-miR-92a-3p hsa-miR-27a-3p hsa-miR-26b-5p hsa-miR-331-3p
hsa-miR-1226-3p hsa-miR-125a-5p hsa-miR-296-3p hsa-miR-595 hsa-miR-6515-3p hsa-miR-106a-5p hsa-miR-1296-5p hsa-miR-4695-3p hsa-miR-3163 hsa-miR-520d-5p hsa-miR-2054 hsa-miR-302d-3p hsa-miR-106b-5p hsa-miR-27b-3p hsa-miR-216a-3p hsa-miR-526b-3p hsa-miR-17-5p hsa-miR-186-3p hsa-miR-548ah-5p hsa-miR-760 hsa-miR-524-5p hsa-miR-642a-5p hsa-miR-153-5p hsa-miR-6778-3p hsa-miR-520e-3p
hsa-miR-5590-3p hsa-miR-6514-5p hsa-miR-4772-3p hsa-miR-1260b hsa-miR-373-3p hsa-miR-20b-5p hsa-miR-455-3p hsa-miR-20a-3p hsa-miR-877-3p hsa-miR-4796-3p hsa-miR-1224-3p hsa-miR-4433a-5p hsa-miR-512-3p hsa-miR-3609 hsa-miR-196b-3p hsa-miR-6807-5p hsa-miR-142-5p hsa-miR-149-5p hsa-miR-4774-3p hsa-miR-3121-5p hsa-miR-770-5p hsa-miR-519d-3p hsa-miR-193b-3p hsa-miR-10a-3p hsa-miR-5685
hsa-miR-484 hsa-miR-16-1-3p hsa-miR-671-5p hsa-miR-6831-3p hsa-miR-302e hsa-miR-1260a hsa-miR-320a-3p hsa-miR-6801-3p hsa-miR-6760-3p hsa-miR-155-5p hsa-miR-346 hsa-miR-6892-3p hsa-miR-6810-3p hsa-miR-4319 hsa-let-7b-5p hsa-miR-8075 hsa-miR-6851-5p hsa-miR-6791-3p hsa-miR-1229-3p hsa-miR-3689d hsa-miR-6829-3p hsa-miR-2276-5p hsa-miR-520c-3p hsa-miR-302b-3p hsa-miR-6734-3p
hsa-miR-6834-3p hsa-miR-1199-5p hsa-miR-668-3p hsa-miR-6728-3p hsa-miR-615-3p hsa-miR-4712-5p hsa-miR-20a-5p hsa-miR-2277-3p hsa-miR-6082 hsa-miR-4524a-3p hsa-miR-302a-3p hsa-miR-1910-5p hsa-miR-93-5p hsa-miR-1-3p hsa-miR-520d-3p hsa-miR-593-3p hsa-miR-513a-5p hsa-miR-378a-5p hsa-miR-6895-3p hsa-miR-4433b-5p hsa-miR-6787-3p hsa-miR-3152-5p hsa-miR-1250-3p hsa-miR-370-5p hsa-miR-125b-5p
hsa-miR-6890-3p hsa-miR-6836-3p hsa-miR-128-3p
